Organism: Homo sapiens
Source: miEAA, miRTarBase mature

microRNAs (46):
- hsa-miR-155-5p
- hsa-miR-1908-5p
- hsa-miR-2277-5p
- hsa-miR-3180
- hsa-miR-3180-3p
- hsa-miR-3196
- hsa-miR-3202
- hsa-miR-345-5p
- hsa-miR-378a-5p
- hsa-miR-3960
- hsa-miR-4271
- hsa-miR-4467
- hsa-miR-4510
- hsa-miR-4725-3p
- hsa-miR-4747-5p
- hsa-miR-4750-5p
- hsa-miR-4786-3p
- hsa-miR-5196-5p
- hsa-miR-548q
- hsa-miR-554
- hsa-miR-5700
- hsa-miR-6079
- hsa-miR-6127
- hsa-miR-6129
- hsa-miR-6130
- hsa-miR-6133
- hsa-miR-625-5p
- hsa-miR-6499-5p
- hsa-miR-663a
- hsa-miR-671-5p
- hsa-miR-6758-5p
- hsa-miR-6760-5p
- hsa-miR-6780b-5p
- hsa-miR-6784-3p
- hsa-miR-6787-5p
- hsa-miR-6816-5p
- hsa-miR-6828-5p
- hsa-miR-6832-3p
- hsa-miR-6838-3p
- hsa-miR-6856-5p
- hsa-miR-6862-3p
- hsa-miR-6873-5p
- hsa-miR-744-5p
- hsa-miR-7515
- hsa-miR-769-5p
- hsa-miR-8072

microRNA set: MARVELD1
